GO term: CDP-diacylglycerol biosynthetic process
Species: Nakaseomyces glabratus CBS 138
Database: Gene Ontology annotations
Description: The chemical reactions and pathways resulting in the formation of CDP-diacylglycerol, CDP-1,2-diacylglycerol, a substance composed of diacylglycerol in glycosidic linkage with cytidine diphosphate.
Identifier: GO:0016024
Synonyms: CDP-diacylglycerol anabolism; CDP-diacylglycerol biosynthesis; CDP-diacylglycerol formation; CDP-diacylglycerol synthesis
Parent terms: is a CDP-diacylglycerol metabolic process; is a glycerophospholipid biosynthetic process
Aspect: biological process
Evidence codes: IEA electronic annotation

Genes annotated directly (1):
- CAGL0G03861g: acts upstream of or within, IEA
